Human herpesvirus 8 strain GK18: curated Gene Ontology annotations
Source: UniProt-GOA
Evidence codes: EXP inferred from experiment; IC inferred by curator; IDA direct assay; IMP mutant phenotype; IPI physical interaction; ISS sequence or structural similarity

host cell Golgi apparatus (cellular component, GO:0044177)
- ORF45 (Protein ORF45): located in, EXP PMID:33315947
- ORF55 (Tegument protein ORF55): located in, ISS

host cell cytoplasm (cellular component, GO:0030430)
- ORF23 (Protein ORF23): located in, EXP PMID:28336944
- vIRF-2 (Viral IRF2-like protein): located in, EXP PMID:26797279
- ORF31 (Protein ORF31): located in, EXP PMID:28336944
- ORF18 (Protein UL79 homolog): located in, EXP PMID:28336944
- ORF37 (Shutoff alkaline exonuclease): is active in, IDA PMID:37364111
- ORF52 (Tegument protein ORF52): located in, EXP PMID:27009954; located in, EXP PMID:26320998
- ORF57 (Post-transcriptional regulator MTA): is active in, IDA PMID:31400113; is active in, IC PMID:29084250; located in, EXP PMID:20159985
- vIRF-1 (VIRF-1): located in, IDA in interaction with taxon 9606 PMID:17297443; located in, EXP PMID:35538151; located in, EXP PMID:37459327
- ORF66 (Protein ORF66): located in, EXP PMID:28336944
- ORF45: located in, EXP PMID:19116250
- ORF55: located in, ISS

host cell mitochondrion (cellular component, GO:0033650)
- vBCL2 (Apoptosis regulator Bcl-2 homolog): located in, IDA PMID:20042497; located in, EXP PMID:28053098

host cell nucleolus (cellular component, GO:0044196)
- vBCL2: located in, IDA PMID:20042497

host cell nucleus (cellular component, GO:0042025)
- ORF23: located in, EXP PMID:28336944
- vIRF-2: located in, EXP PMID:31059555; located in, EXP PMID:26797279
- ORF31: located in, EXP PMID:28336944
- ORF18: located in, EXP PMID:28336944
- vBCL2: located in, EXP PMID:28053098
- LANA1 (Protein LANA1): located in, IDA PMID:21697472; located in, EXP PMID:34850113; located in, EXP PMID:27599637
- ORF37: located in, EXP PMID:37364111
- ORF50 (Replication and transcription activator): located in, EXP PMID:35914008; located in, EXP PMID:23990779
- ORF57: located in, EXP PMID:23077296; located in, EXP PMID:29084250; located in, EXP PMID:30096191
- vIRF-1: is active in, IDA PMID:37023208; located in, IDA in interaction with taxon 9606 PMID:17297443
- ORF34 (Protein UL95 homolog): located in, EXP PMID:28336944
- ORF66: located in, EXP PMID:28336944
- ORF68 (Packaging protein UL32 homolog): located in, EXP PMID:29875246
- ORF45: is active in, IDA PMID:35618833; located in, EXP PMID:19116250

host cell plasma membrane (cellular component, GO:0020002)
- K15 (Protein K15): located in, EXP PMID:28835496; located in, EXP PMID:28938025

icosahedral viral capsid (cellular component, GO:0019030)
- ORF64 (Large tegument protein deneddylase): part of, IDA PMID:15613308

protein-containing complex (cellular component, GO:0032991)
- vCCL2 (Viral macrophage inflammatory protein 2): part of, IDA PMID:25612609

viral envelope (cellular component, GO:0019031)
- gB (Envelope glycoprotein B): part of, IDA PMID:15613308
- ORF28 (Protein ORF28): part of, IDA PMID:15613308
- gM (Envelope glycoprotein M): part of, IDA PMID:15613308
- ORF64: part of, IDA PMID:15613308
- gH (Envelope glycoprotein H): part of, IDA PMID:15613308

viral tegument (cellular component, GO:0019033)
- ORF52: located in, EXP PMID:27009954
- ORF33 (Cytoplasmic envelopment protein 2): part of, IDA PMID:15613308
- TK (Thymidine kinase): part of, IDA PMID:15613308
- ORF45: part of, IDA PMID:15613308; located in, EXP PMID:12634379
- ORF55: located in, ISS

DNA-templated viral transcription (biological process, GO:0039695)
- ORF50: involved in, IDA PMID:11556717

bidirectional double-stranded viral DNA replication (biological process, GO:0039686)
- K8 (E3 SUMO-protein ligase K-bZIP): involved in, IDA PMID:14972523
- HELI (DNA replication helicase): involved in, IDA PMID:14972523
- ORF9 (DNA polymerase catalytic subunit): involved in, IDA PMID:14972523
- ORF50: involved in, IDA PMID:14972523
- ORF59 (DNA polymerase processivity factor): involved in, IDA PMID:14972523
- ORF56 (DNA primase): involved in, IDA PMID:14972523
- DBP (Major DNA-binding protein): involved in, IDA PMID:14972523
- ORF40 (DNA helicase/primase complex-associated protein): involved in, IDA PMID:14972523

endocytosis involved in viral entry into host cell (biological process, GO:0075509)
- K5 (E3 ubiquitin-protein ligase MIR2): involved in, IMP PMID:23460925
- K3 (E3 ubiquitin-protein ligase MIR1): involved in, IMP PMID:23460925

negative regulation of AIM2 inflammasome complex assembly (biological process, GO:0140972)
- ORF37: involved in, IDA PMID:37364111

positive regulation of viral life cycle (biological process, GO:1903902)
- ORF57: involved in, IDA PMID:31400113

symbiont-mediated perturbation of host cellular process (biological process, GO:0044068)
- vIRF-1: involved in, IDA (has input UniProtKB:P55211) in interaction with taxon 9606 PMID:17297443

symbiont-mediated perturbation of host innate immune response (biological process, GO:0052167)
- ORF45: involved in, IDA PMID:35618833

symbiont-mediated perturbation of host ubiquitin-like protein modification (biological process, GO:0039648)
- K5: involved in, IMP PMID:23460925
- K3: involved in, IMP PMID:23460925

symbiont-mediated suppression of host NF-kappaB cascade (biological process, GO:0085034)
- LANA1: involved in, IDA PMID:21697472

symbiont-mediated suppression of host PKR/eIFalpha signaling (biological process, GO:0039580)
- ORF57: involved in, IDA PMID:29084250

symbiont-mediated suppression of host adaptive immune response (biological process, GO:0039504)
- K5: involved in, IMP PMID:23460925
- K3: involved in, IMP PMID:23460925

symbiont-mediated suppression of host apoptosis (biological process, GO:0033668)
- vBCL2: involved in, IMP PMID:20042497

symbiont-mediated suppression of host innate immune response (biological process, GO:0052170)
- ORF52: involved in, IDA PMID:34015248
- vIRF-1: involved in, IDA PMID:37023208

ubiquitin-dependent protein catabolic process (biological process, GO:0006511)
- K5: involved in, IDA PMID:23460925
- K3: involved in, IDA PMID:23460925

viral life cycle (biological process, GO:0019058)
- LANA1: involved in, EXP PMID:27291650

CXCR chemokine receptor binding (molecular function, GO:0045236)
- vCCL2: enables, IPI with UniProtKB:P61073 PMID:25612609

double-stranded DNA binding (molecular function, GO:0003690)
- ORF52: enables, IDA PMID:34015248

molecular sequestering activity (molecular function, GO:0140313)
- ORF37: enables, IDA (part of negative regulation of AIM2 inflammasome complex assembly; occurs in host cell cytoplasm; has input UniProtKB:O14862; directly negatively regulates double-stranded DNA binding) PMID:37364111

protein binding (molecular function, GO:0005515)
- vIRF-2: enables, IPI with UniProtKB:P19525 PMID:11160738
- gB: enables, IPI with UniProtKB:P05106 PMID:18045938
- vCCL2: enables, IPI with UniProtKB:P61073 PMID:11165244
- ORF74 (viral G protein-coupled receptor): enables, IPI with UniProtKB:F5HDA4 (occurs in intracellular anatomical structure) PMID:18802460
- K8: enables, IPI with UniProtKB:Q92769 (occurs in nucleus) PMID:22416134; enables, IPI with UniProtKB:Q2HR75 PMID:23365430
- vBCL2: enables, IPI with UniProtKB:Q9NZM5 PMID:20042497
- LANA1: enables, IPI with UniProtKB:P26358 PMID:16983096; enables, IPI with UniProtKB:Q9UBC3 PMID:16983096; enables, IPI with UniProtKB:Q9Y6K1 PMID:16983096
- vIRF-4 (Viral IRF4-like protein): enables, IPI with UniProtKB:Q00987 PMID:19369353
- ORF52: enables, IPI with UniProtKB:C7E599 PMID:18321973; enables, IPI with UniProtKB:D0UZU4 PMID:18321973; enables, IPI with UniProtKB:O40931 PMID:18321973
- ORF57: enables, IPI with UniProtKB:Q86V81 PMID:19850040; enables, IPI with UniProtKB:Q9BRP8 PMID:20436455; enables, IPI with UniProtKB:Q86V81 PMID:21814512
- K5: enables, IPI with UniProtKB:P88904 PMID:16339411; enables, IPI with UniProtKB:P88910 PMID:16339411; enables, IPI with UniProtKB:P88918 PMID:16339411
- K2 (Viral interleukin-6 homolog): enables, IPI with UniProtKB:P08887 PMID:11238858; enables, IPI with UniProtKB:P40189 PMID:11238858
- K3: enables, IPI with UniProtKB:P88941 PMID:16339411; enables, IPI with UniProtKB:P88951 PMID:16339411
- ORF45: enables, IPI with UniProtKB:Q9C000-PRO_0000452851 PMID:35618833; enables, IPI with UniProtKB:Q92985 PMID:11943871
- gN (Envelope glycoprotein N): enables, IPI with UniProtKB:P88927 PMID:12771417
- K7 (Protein K7): enables, IPI with UniProtKB:Q98146 (occurs in intracellular anatomical structure) PMID:18802460

protein domain specific binding (molecular function, GO:0019904)
- vIRF-1: enables, IPI with UniProtKB:P45481 PMID:11583620

protein sequestering activity (molecular function, GO:0140311)
- ORF57: enables, IDA (part of symbiont-mediated suppression of host PKR/eIFalpha signaling; occurs in host cell cytoplasm; has input UniProtKB:P19525) PMID:29084250; enables, IDA (part of positive regulation of viral life cycle; occurs in host cell cytoplasm; has input UniProtKB:Q8NDV7; has input UniProtKB:Q9UKV8) PMID:31400113
- vIRF-1: enables, IDA (part of symbiont-mediated suppression of host innate immune response; occurs in host cell nucleus; has input UniProtKB:Q8N6T7) PMID:37023208; enables, IDA (has input UniProtKB:O43464; part of symbiont-mediated perturbation of host cellular process; has input UniProtKB:Q9P0J0; part of symbiont-mediated perturbation of host cellular process) PMID:17297443

protein serine kinase activity (molecular function, GO:0106310)
- vPK (Viral protein kinase): enables, EXP PMID:31291580

ubiquitin protein ligase activity (molecular function, GO:0061630)
- ORF50: enables, EXP PMID:25320320; enables, EXP PMID:23990779
